Organism: Gallus gallus
Source: Gene Ontology annotations
Aspect: molecular function
Evidence codes: IEA electronic annotation

Genes annotated directly (1):
- GDPD2 (glycerophosphodiester phosphodiesterase domain containing 2): enables, IEA

GO term: lysophospholipase C activity
Hydrolysis of a lysoglycerophospholipid at the first phosphodiester bond between the phosphate and glycerol.
Identifier: GO:0140324
Parent terms: is a C-type glycerophospholipase activity
